# positive regulation of autophagosome assembly

Organism: Canis lupus familiaris
Source: Gene Ontology annotations
Aspect: biological process
Evidence codes: IBA biological aspect of ancestor; IEA electronic annotation

Any process that activates or increases the frequency, rate or extent of autophagic vacuole assembly.

Genes annotated directly (1):
- SNX4 (sorting nexin 4): involved in, IBA; IEA

Genes annotated directly: involved in, IEA (11):
SNX18 TRIM32 SNX7 PIP4K2B PIP4K2A ATM CHEK2 WIPI1 RALB ATG2A LRSAM1

Identifier: GO:2000786
Synonyms: positive regulation of autophagic vacuole assembly; positive regulation of autophagosome biosynthesis; positive regulation of autophagosome formation
Parent terms: is a positive regulation of macroautophagy; is a positive regulation of vacuole organization; is a positive regulation of organelle assembly; is a regulation of autophagosome assembly
Regulates: positively regulates autophagosome assembly
